# Heparin Action Pathway

Organism: Rattus norvegicus
Source: SMPDB, Enrichment Map gene sets
Note: members projected from human orthologs

Genes (19):
- Col1a1 (collagen type I alpha 1 chain)
- F10 (coagulation factor X)
- F12 (coagulation factor XII)
- F13a1 (coagulation factor XIII A1 chain)
- F13b (coagulation factor XIII B chain)
- F2 (coagulation factor II, thrombin)
- F3 (coagulation factor III, tissue factor)
- F7 (coagulation factor VII)
- F8 (coagulation factor VIII)
- F9 (coagulation factor IX)
- Fga (fibrinogen alpha chain)
- Fgb (fibrinogen beta chain)
- Fgg (fibrinogen gamma chain)
- Ggcx (gamma-glutamyl carboxylase)
- Klkb1 (kallikrein B1)
- Plat (plasminogen activator, tissue type)
- Plg (plasminogen)
- Serpinc1 (serpin family C member 1)
- Vkorc1 (vitamin K epoxide reductase complex, subunit 1)

Identifier: SMP0000274
